Gene list: TG(22:1(13Z)/22:5(7Z,10Z,13Z,16Z,19Z)/20:4(8Z,11Z,14Z,17Z))
Species: Homo sapiens
Database: Harmonizome dataset HMDB Metabolites of Enzymes
Link: http://www.hmdb.ca/metabolites/HMDB51879
Set type: metabolite
Association: protein-metabolite associations by manual literature curation
Measurement: association by literature curation

Genes (34):
- LIPC (lipase C, hepatic type)
- CPT1B (carnitine palmitoyltransferase 1B)
- MTTP (microsomal triglyceride transfer protein)
- APOC3 (apolipoprotein C3)
- PNLIPRP1 (pancreatic lipase related protein 1)
- PNLIPRP2 (pancreatic lipase related protein 2 (gene/pseudogene))
- APOE (apolipoprotein E)
- LPL (lipoprotein lipase)
- APOB (apolipoprotein B)
- PNPLA4 (patatin like domain 4, phospholipase and triacylglycerol lipase)
- LIPA (lipase A, lysosomal acid type)
- LIPE (lipase E, hormone sensitive type)
- MOGAT2 (monoacylglycerol O-acyltransferase 2)
- CPT1A (carnitine palmitoyltransferase 1A)
- MOGAT1 (monoacylglycerol O-acyltransferase 1)
- CES1 (carboxylesterase 1)
- APOA4 (apolipoprotein A4)
- APOA5 (apolipoprotein A5)
- DGAT2 (diacylglycerol O-acyltransferase 2)
- CD36 (CD36 molecule (CD36 blood group))
- P4HB (prolyl 4-hydroxylase subunit beta)
- LIPG (lipase G, endothelial type)
- PLB1 (phospholipase B1)
- APOA1 (apolipoprotein A1)
- DGAT1 (diacylglycerol O-acyltransferase 1)
- CETP (cholesteryl ester transfer protein)
- CEL (carboxyl ester lipase)
- LIPF (lipase F, gastric type)
- MOGAT3 (monoacylglycerol O-acyltransferase 3)
- PNPLA3 (patatin like domain 3, 1-acylglycerol-3-phosphate O-acyltransferase)
- MGLL (monoglyceride lipase)
- SLC27A1 (solute carrier family 27 member 1)
- CPT2 (carnitine palmitoyltransferase 2)
- PNLIP (pancreatic lipase)
